IIK7
Homo sapiens, Probes & Drugs

Targets (18):
- ALDH1A1 (aldehyde dehydrogenase 1 family member A1): biochemical pActivity 4.7
- APEX1 (apurinic/apyrimidinic endodeoxyribonuclease 1): biochemical pActivity 4.4
- CYP1A2 (cytochrome P450 family 1 subfamily A member 2): biochemical pActivity 5.6
- CYP2C19 (cytochrome P450 family 2 subfamily C member 19): biochemical pActivity 6.4
- CYP2C9 (cytochrome P450 family 2 subfamily C member 9): biochemical pActivity 5.9
- CYP2D6 (cytochrome P450 family 2 subfamily D member 6 (gene/pseudogene)): biochemical pActivity 4.4
- CYP3A4 (cytochrome P450 family 3 subfamily A member 4): biochemical pActivity 5.6
- HIF1A (hypoxia inducible factor 1 subunit alpha): biochemical pActivity 5.0
- HPGD (15-hydroxyprostaglandin dehydrogenase): biochemical pActivity 4.9
- HSD17B10 (hydroxysteroid 17-beta dehydrogenase 10): biochemical pActivity 5.0
- KDM4E (lysine demethylase 4E): biochemical pActivity 4.85
- MAPK1 (mitogen-activated protein kinase 1): biochemical pActivity 4.9
- MAPT (microtubule associated protein tau): biochemical pActivity 5.2
- MTNR1A (melatonin receptor 1A): agonist; biochemical pActivity 8.3; cellular pActivity 8.35
- MTNR1B (melatonin receptor 1B): agonist; biochemical pActivity 10.3; cellular pActivity 10.3
- NFKB1 (nuclear factor kappa B subunit 1): biochemical pActivity 6.55
- NPSR1 (neuropeptide S receptor 1): biochemical pActivity 5.0
- TSHR (thyroid stimulating hormone receptor): biochemical pActivity 5.1
